LEF1
Mus musculus, Enrichr library JASPAR PWM Mouse 2025

Set type: genes with a predicted binding motif of a transcription factor near the promoter
Resource: https://jaspar.elixir.no/

Genes (2499):
Suv39h1, Bbc3, SSX4B, PRR23B, Fer, Ear3, Cplane2, Clrn3, SULT1C3, Fbxo34, Pcdhb16, OR10AG1, Thnsl1, Cdh11, Opcml, OR4A16, Tor2a, Creb3l4, Trat1, Ascc1, SERPINB1, Cd47, Or4l1, Faim2, YY1AP1,
Slc17a4, Tdo2, Rab3a, Clec12a, Cst8, Dynlt2b, TAS2R13, Adcy10, Zfp775, Ascl4, Astn1, Or52p1, C1ra, Erich4, Ryk, OR5F1, Ccdc34, GNG5B, Iars2, Eif1, Pals1, Naaladl1, Pim2, Ccdc192, Alpk1,
Cfap91, Glmn, Iqcj, Or9q1, Cnnm2, Mat1a, Pak1ip1, Pcdhgb1, Slc45a3, Prr15, Wdr89, Dusp12, Aurka, Lrrtm2, Trap1, Gsdmd, Sofu1, Rnps1, Palmd, Ttpa, HBE1, Dkk1, LPA, OR10G2, Etv6,
Tti1, Lrit3, Tmprss11d, Nlrp14, Ccdc179, Ghrhr, OR4X2, Chia1, Or4a15, Nphp1, Slc25a15, Depdc7, Dydc2, Dscam, Chit1, Arfgap1, Stpg4, Oc90, Ddx46, Nhlrc1, Mapkap1, Mybbp1a, Dck, Gabrd, Coro1b,
Glmp, Agxt, Capns1, Tmem218, Cd6, H2bc13, Cybrd1, Sec11c, Focad, Upk3bl, Tmprss15, Cwf19l2, Setd7, Sgk3, Stil, Phf11, Svbp, Ftsj1, Atad1, Terf2ip, Usp32, Alyref, Fasl, Pcare, Adrm1,
Glyatl3, Bhmt, Mroh2a, Slc25a41, Gask1b, Trpv3, Fgfbp1, Galm, Gsg1, Tmem200c, Or51q1, Prss12, Dcun1d1, Runx3, Slc37a4, Arhgap29, DYNLT1, Or51s1, Lgals12, Slc6a8, Rxfp2, Eif2b5, Map1lc3a, Sec24d, Ing4,
Or52b4, Pla2g4c, Timm21, Trp53rkb, Psmf1, Tpra1, Arx, Adgrf1, Spcs3, Uts2b, Cstf1, Reep2, Pfkm, Cyp4b1, SRRM5, Cela3a, Camk1g, H2ax, Nme3, Plac1, Trpc7, Mfge8, Ccr2, Mpp3, Syn3,
Mfn1, FAM9B, Mpzl2, Glod4, Cpped1, Tcaf2, Or5d16, Or8k3, Mlana, Fam162b, Hoxb8, Azgp1, Miip, Ahcyl2, Krtap4-1, Ccs, Zc4h2, Smim8, Ccr1, Psme3, RBMY1D, Lsm2, Catsperb, Or4c15, Col20a1,
S100a9, Tm4sf20, Tfap2b, Abcb5, Lefty1, HLA-DOA, Hoxa10, Ccbe1, Gnb1l, Ifit3, Rab5c, Gng3, Arl14epl, Rftn2, Septin14, CTAG1B, Or56b2, Carnmt1, Amdhd2, RNASET2, Hrob, Stoml3, St8sia3, Ccm2, Prr18,
Ttf2, Ubqln2, Smarcad1, Il36b, Scg2, Fetub, Gpr183, Pcgf3, Pcdhga1, Pex26, Metrnl, Inmt, Pcca, Il18rap, Or52m1, H2al3, OR4C16, Lyz1, Cycs, Spa17, Gpr63, Mtmr2, Osgepl1, Patl2, Ankub1,
Il22ra2, Mboat4, H2ac4, Rln1, Akr1e1, Artn, Ccl5, Nid1, Fgd1, Hoxa11, Cdh17, Insyn2b, Spats2l, Piwil2, Serpine3, Ankrd45, Dnmt3b, Frem1, Dnajc22, Chordc1, Socs6, Asb16, Park7, Magea10, Klhl30,
Prickle3, Galp, Cspg4, Dyrk1b, Omg, Wfdc11, Krt14, Pgbd5, DEFB105B, Sftpc, Sp5, Abhd12b, Rmc1, Sod3, Tbp, Rabggtb, Vmac, Apod, Gnptg, Fam120c, Il36g, Spmip3, Sox6, Znrf1, Nme5, Ccdc190,
Trip10, Slc4a10, Cfap70, Vtn, Gria3, Eif4ebp3, Lcn6, Ethe1, KRT6C, Adgb, Prnp, Icam2, Adh7, Kcnab1, Fscn3, Pkmyt1, OR10H2, Or9q2, Dmap1, Nadk2, Plscr1, Slc43a1, Chrng, Spo11, Ldhc,
Stat5a, Impg1, Psmc3ip, Batf3, Popdc1, Bag3, Zfp385b, Mocs1, Sirpb1a, Elmo3, Dhx36, Ddx18, Iyd, TCP10L, Flacc1, Dr1, Ndor1, Lrrc51, Sptlc3, Cntn3, Rrn3, KRTAP13-3, Plat, Hoxd12, Slfn14,
Slco2b1, Dmtf1, F8a, Slc9a1, Adgre1, Hif3a, Fbxw20, Herc6, Slc9c1, Cpne3, Treml4, Plp1, Tdrd9, TMSB4Y, Gdap1, Coasy, Or4d2, Bend2, Ddit4l, Deup1, Tinag, Tfpi2, Rprd1b, Hsd17b14, Spata31h1,
Rbm22, Def8, Ppp1r3a, Cmss1, Amigo2, Wdr17, H2ab2, Rgs18, Tprg1, Slc5a11, Alg11, Rexo2, Cxcl3, Hdac9, Sfrp4, Enpp3, OR7C2, Ccdc28a, Gsk3a, Prss37, Rap1gap2, Smpdl3a, Fbll1, Rpp38, Sypl1,
Idh1, Rfpl4b, Chd1, Exog, Defa6, Akap5, Larp6, Mx1, Dppa2, Bcdin3d, Has2, Tubb4a, Mdfic2, Vps4a, Nobox, Ppp1r9b, OR2T8, Sqstm1, Itga1, Ntng2, Ppp4r3b, Nsd3, TCL1B, Igbp1, Cd151,
Egfr, Trim10, Enthd1, Ptcd2, Zc3h12d, Havcr1, Klhl24, Drc5, Gpat2, ZNF280B, Ttc28, OR52E6, Pcdh10, Pzp2, Fgf7, Mapre3, Spag6, Pebp1, Lrrn1, Rtl8c, OR5H15, Tmem86a, Slitrk2, Nudt16l1, C1qtnf5,
Mcts1, Rdh8, Zfp185, Fgf23, Cd52, Adgra2, Adgrl2, Nfatc3, Il20, Hdac6, Plac8l1, Cx3cr1, Agbl1, Bub3, OR4C46, Adgrg2, Vps9d1, ZNF644, CYP4F12, Larp4, LY6S, Inhca, Sesn3, Krtap11-1, Gtf2h3,
Sycn, Aoc1, Ccdc198, Trak1, Ackr4, Cstl1, Atp6v0a1, Ehbp1, Fgd5, Art5, Cdc5l, H2bc26, Msantd4, Kcnk15, Fbxw9, Abcc2, Nxpe2, Xkr9, Gpr82, Ecel1, Gemin8, Pycr3, Nipsnap3a, SPATA31F1, Hsf1,
Acrbp, Pcmtd1, Kctd9, OR5W2, Cwc25, Prss54, Tmem33, Psme2, Trappc2l, Hao2, Ca10, Cimap1c, Or6c6, Fanci, Armc7, Ift70b, Rdh16, ZG16B, Unc45b, Sh3gl2, Rplp1, Tmem236, Mycbpap, Pla2g5, Abca13,
Col11a1, Hsd17b13, Acot1, Pcdhb5, Cdca2, Crtac1, Ceacam19, Pef1, Zbtb22, SLCO6A1, Gtsf1, Snrpe, Iqcf1, Dglucy, Ccdc178, Rnd3, Upk3b, Abcf1, Sat2, Skap1, Samd15, Slc36a3, Arsa, Rgs4, Ddx28,
Il22ra1, Gps2, Ccdc60, Ptpn13, Dph5, Ube2e3, Zfp366, Gmpr, Nup42, Arf4, Dnajc7, Glipr1l1, Csf2rb, OR8G3, Nectin4, Ifnb1, Tm9sf4, Fut8, Dlc1, Abcg1, Dcaf1, Hal, Il17rd, Hspe1, Sall2,
Yipf2, Alg3, Sema3e, Ctse, Ahdc1, Mrpl40, Aadacl4, Hsf4, Akt2, Rab43, Cdhr2, Wdr3, Arl14, Fam186a, Rb1cc1, Tmem182, Chchd4, Cox16, Meiob, Sec61a1, Shoc2, Scara3, Ambra1, ZNF582, Trim60,
Fgfr4, Sntn, Rtkn2, Prodh2, Igip, Calml4, Rep15, OR8H3, Nrxn3, Arhgap10, Smim43, Snw1, Hmgb4, Noct, Cdkn2c, Mipep, Pnliprp1, Hnrnpm, Hbq1a, Cbr1, OR14C36, H2bc4, Rpusd2, Sema3c, Celf6,
TP63, Uri1, Rapgef1, Zfp12, Gbp4, L1cam, Selenop, Tesc, Crnkl1, Krt85, Pcdhb4, Catsperh, Syt12, Tmem45a, Ubap1, Pcdhga12, Akr1b10, Or9g4, Capn8, Lypd3, Dis3l, Commd10, Pomp, Tctn2, Ndufa5,
Lrguk, Il17rc, Apip, Enkur, Or52a5, Or13c3, Osgin2, LILRB5, Exoc6b, Rbp4, Dhcr7, Agfg2, Arl5b, HLA-DOB, Ush1c, Lgsn, Fabp2, Dcst2, Tnip3, Jmjd4, Unc13b, Chst11, Bpifa2, Fyb1, ISY1-RAB43,
Flii, Myo5c, Snrpn, Dux, Pdzk1ip1, Dchs1, Gbp2, Msantd5, Serpinb6a, Trim55, Slc6a12, Serpine1, GOLGA8G, Wdhd1, Dnaja1, Actrt1, Sdr9c7, Srgap1, Klk13, Or10a3, Dcp1b, Golt1a, Angptl7, Spink4, Ppp4r3c1,
Birc3, Zfp82, Tex52, Trmt13, REG1B, Cldnd1, Cyyr1, Mterf1a, Rag1, Amotl2, Rnf167, Cd1d1, Nkx2-9, Llph, Ccdc87, Clta, Hace1, Rapsn, Zwint, Slc48a1, Ezh2, Hoxb2, Mri1, Actl9, Plpbp,
SLFN11, Rbm8a, Acss3, ZNF724, Anapc4, Prdm10, Cops2, Cd163, Alpk3, Nceh1, Psmd1, Cfap92, Olfm4, Pnkd, Gapdh, Rpl7l1, Slc25a24, Sdhd, Wfdc3, Or1n1, Pfas, Msh4, Ugt1a7c, Macc1, Hnrnpf,
Dusp10, Cpne1, Ttc27, Spam1, Cbr4, Bahd1, Igsf8, Gje1, Eci1, Dhodh, Sos1, Gas7, Adgrg4, Crls1, Spred2, Chl1, Usp9y, Or2b6, OR52I1, Rad51c, Fgl2, Higd2a, TAS2R14, Map3k19, Ambp,
Iftap, Rasl11b, Sertm2, Zap70, Nat8, Abcb1b, CLEC18C, Gramd2b, Cope, Rdh12, Enpp7, ZNF429, Vps33b, Ergic1, Cpa4, Dnai2, Spmip10, Taf9b, Srp68, Ccr5, Raver2, STON1-GTF2A1L, Slc6a2, Tnfsf18, Klhl38,
Ajm1, Or10g3, Cops6, Gga1, Treml2, Tmtc4, Iapp, Mcm7, Vps25, Lce1m, Apcs, Rad21l, Coq2, Hsd17b6, Cdh20, Exosc4, MS4A6A, ZNF44, Setx, Fstl1, Rpf1, Ccdc125, Actr2, Ess2, Spart,
Slc35a2, Slitrk1, Slc16a4, Hepacam2, Ambn, FAM90A19, Col9a1, Gzmb, Otc, Sacs, Slc18a2, Rnase12, OR7G3, Stap1, CLDN34, Itga7, Or5al1, M6pr, Tas2r138, Pla2g7, Lrat, Erp27, Fhl2, Rpl23a, Gnrh1,
ERVFRD-1, Or4k15, Igfbp1, Med27, Kctd19, Ace2, Cd209a, Rplp2, Krr1, Tulp2, Zfp513, Spink6, Serpini2, Nras, Nr2c2ap, Galns, Pcdh8, Slc22a2, CYP4F8, Fsd1l, Gspt2, Gml, Ap1g1, Tmem81, Lim2,
KRTAP13-2, VN1R4, Mchr1, Unc93b1, Brpf3, Tstd1, Bcas1, Wdr19, E2f4, Itk, Izumo3, Bglap, Bicdl2, Mrpl41, Lamp5, Ccdc83, Catspere1, Dgkb, Trim17, Klrb1, Sec23ip, Tapbp, Sycp3, Epx, Fmn2,
Mfhas1, Slc34a1, Axin2, Skida1, Klkb1, Mgat4b, Or2a14, Ube2s, Slc66a2, Pate1, Plcb1, Fam170a, H3c13, Ak2, Cd69, Egfl7, Man1b1, Nectin3, Or9i1, OR10H3, Tceal6, PPP1R2B, Klf18, Eif3g, Plk4,
Rgs3, Txndc15, Csrp3, Smim18, Katna1, Stx7, Klhl34, P2ry13, Or10w1, Usp21, Nanos1, FTL, Ankrd13c, Accsl, Idi2, Lcp2, Rbm12b1, Slc22a13, Prex2, Th, Card6, Hdgfl2, Atp12a, CLEC4C, Blzf1,
Barx2, Dhrs7, Midn, Mtrfr, Wdr33, Ddx60, Syngr2, Or56b1, Duoxa1, Mageb2, Itgb1bp2, Ccdc146, Unc79, Or4d6, Htr2b, Wdr7, Septin1, Dkk4, Tph2, Slc38a8, Ppil2, Ndufv3, Syt16, Gal3st3, Ndufb1,
Entpd7, Odf1, Spta1, Nqo2, Amacr, Or5b12, Zfp212, Zfp30, Fam111a, Ccdc184, OR5K4, Neto1, Ermap, F2rl3, Noxred1, Serpinb8, Casp1, Fbxo15, Slc30a10, Tnp1, Mageb6-ps, Or2w3, Atp5f1b, Miox, Mybpc2,
Sap30bp, Aar2, Syt10, Hvcn1, Gpx2, Spata17, Ldhal6b, Pias1, Gnat3, Mnat1, Bbs7, Ahsp, Eppk1, Rbm4, Slc38a1, Hspb9, Smim10l1, Gcc2, A4gnt, Tal1, Sox30, F13a1, Psma7, CYP3A5, Cyba,
Yju2, Arid1b, Dnah5, Soat2, Vps50, Rbm24, H2ac25, Arpc1b, Fpr2, Prok1, Enkd1, Cimip2b, Tmem42, Spem2, Eif3j1, Cpne4, Atxn1l, Tmigd3, ZNF34, Xk, Gjb1, Tcaim, Unc93a, Galnt12, Krtap3-3,
SPINK9, Panx3, Ncoa3, Tlx1, Plekha3, Asb15, Sbds, OR7E24, Plac9, Mphosph6, Smyd4, Hoxd8, Kpna2, Msrb2, KRTAP4-3, Gne, Ppp1r17, Fgf14, Or2a12, Atf7ip, Gal3st4, Baat, Slc43a3, Nphp4, Irag2,
KHDC1L, Ift56, Lman1l, OR7G1, Snx15, Parvg, Cenpi, Sh2d1b1, Slc2a12, KRTAP4-12, Clrn2, Ca1, Hemgn, Lipn, Kcnj15, Adgrf4, Cd44, Tmem14c, Actl7a, Coq3, TRIM6-TRIM34, Gdnf, Poc1b, Cnot11, Gabrg2,
UGT1A3, Pja1, Csrnp3, Wdr4, Mtmr11, Mpdu1, Plscr4, Rest, Fras1, Ucma, Efhc2, Aqp4, Dab2, Bfar, Tmcc2, Inhbe, Phgdh, Vgll1, OR14A2, Txndc2, Sema7a, Zfp553, Retnlb, Kiss1, Gdap2,
Gpx1, Or51m1, Pced1b, Proc, Gsdma, Cdh13, Gm14569, Jakmip1, Cdrt4, Ggact, Mgat4c, Galr2, CHD9NB, Usp11, Ghsr, Rbbp8, Malsu1, Smox, Faap24, Csn1s1, Matn4, Pitpna, Tcp1, Ropn1, Il17f,
Vps8, Lrrc20, Cxxc1, Prpsap1, Pcgf1, Flrt3, Styx, Stx18, Serpinb13, Acmsd, Cplx4, Dmrta1, Gpld1, S100g, Fabp6, Cdh15, St18, Adcy8, Gsdmc, Tbata, Lmln, Myh7b, Zfp474, Ifngr1, Gnai3,
Acsl5, Rnf17, Cdc23, Sh3bgrl, Brsk1, Cbarp, Trim14, Copa, Gzma, Klhl17, Parp6, Mmp12, Col5a2, Calr, Insm1, Ppid, Cntn6, Abhd14a, Lmcd1, Amigo1, Tm2d3, Il23r, Akap14, Stk36, Cops4,
Gpr149, Fyttd1, Rit2, C4a, Zkscan1, Or5m11, Enox1, PNMA6F, Mogat2, Cfb, H1f7, Ang, Lrrc26, Tcf20, Cmklr1, Dnttip1, Lamp2, Pttg1ip2, Pgc, Intu, Tmem64, Pdgfa, Rccd1, Taf1b, Arpp19,
Dnajb11, Nme8, Osbpl7, Or2t1, Msgn1, Nlrc4, Prps1l1, Mt4, Bdp1, Fkbp9, Lrrtm4, Krtap27-1, Marchf1, Eif3l, VN1R5, Hpse2, Dolpp1, Cfap61, Ccl17, Drc12, Mrc1, Kctd11, Erh, Klhl20, Hid1,
Srprb, Zfp575, Pars2, Ctxnd2, Sucla2, Ermard, B4galnt1, Zswim1, Zfp260, ZNF845, Lsm7, Ttc29, Cby3, Erfl, Kcnv2, Cd300e, C1s1, Cd55, Or8d1, Dnajc6, Gabre, Six6, Cox5b, Tln2, Ccdc169,
Dnajb14, Smim22, Slc22a8, Pin4, Wscd2, Cand2, Ntrk2, Slco1c1, Rnf138, Gfm2, Ankrd33, Diaph2, Slc13a1, Ca14, Pudp, Cks1b, ZNF850, Neu4, Gfm1, Hat1, Slc26a3, Ttr, Crhbp, Pax1, Clasp1,
Zcchc4, Alg14, Mrps27, Or4f15, Pnldc1, Abra, Fam50a, Cdkn2aip, Clcnka, Arpc2, Xcl1, Kel, Ltbp3, Ptdss2, Pkd2l2, Tbpl2, Atp13a1, DYNLT2, Cngb1, Mapk8ip2, Tmem70, Prss21, Itpka, Klhl7, Dhx16,
N4bp2l1, Lef1, Rhag, Pou1f1, Map1s, Snrpa1, Uchl1, Slc39a8, Lama2, Arhgef28, Sec16b, Hsd17b10, Pigt, Bloc1s2, Sdhb, Gimap5, Agfg1, Unc119, Plekha4, Tigd2, Eif3f, Garin2, Rnf25, Upb1, Serpinb12,
Pole4, MBD3L5, Lenep, Krtap1-4, Nsa2, Ak9, Gtf2a2, Atp7b, Supt20, Otp, Nwd1, Saxo6, Ap1m1, Vstm5, Mab21l3, Kcnh8, Pcdhgb4, Igfbp5, Gpx8, Ttll4, Rhobtb1, Scarf2, Zfp207, Unc13c, Spata32,
Ly96, Cd300c, Tnfrsf1b, Ms4a12, Kctd4, Ktn1, Bbs2, Pgpep1l, Pnpt1, Timm8b, Vsig10, Fam114a1, Antxrl, F12, Krt5, Marveld3, Lpin1, Ttc9, Tas2r142-ps5, Scaf1, Klrc1, Mboat2, Dpyd, Spata21, LOC107987479,
Cela2a, Rnf122, Efcab9, Pnpla7, Popdc3, Or52n4, Eras, C8g, CYP2A7, Fam161b, Anks6, OR8G5, Krtap3-1, Tlcd4, Klk14, Abca4, Zmynd8, Slit3, DEFB107A, Kif4-ps, Spata9, Zer1, Smim44, Or51g1, Plppr2,
Cysrt1, C1qtnf7, Gngt2, Borcs5, AQP12B, Pxdn, Tm4sf4, Gtf2b, Ptpn5, Dstn, Nyap2, Cers6, Sh2d1a, Prkar1a, OR4C45, Cenpu, Krt19, ZNF274, Vrk3, Cnga3, Plpp5, Otog, Nlrp9b, Cdc37l1, Enpep,
Myo1a, Myl3, Rd3l, Leprot, Or5d18, Cdca7l, Ifng, Clip4, Ms4a7, Irf6, Zfp217, OR5T2, Or56a3, Prmt2, Cry2, Ankef1, Ranbp3l, Htr1b, Cog2, Or5d14, Ugt2a2, Uqcr10, Rps9, Ssbp3, Trim43b,
Klf6, Dapp1, Or52r1, Cass4, Efcab5, Cers1, Popdc2, OR51C1, Or6c76, Dusp22, Ap3b2, Tex28, CD8B2, Rps28, Sgf29, Ppp1r10, Aldh4a1, Crb2, Arhgdib, Arg2, Cbln2, Reck, Nanos2, Paqr3, Erap1,
Ctsh, Ctbs, Nubp2, SERPINA1, Myef2, Pbk, Jtb, Cxcl10, Pikfyve, Txndc8, Ppp1r35, Drgx, Nr0b1, Areg, Ifi211, Gchfr, Sack1f, Dnttip2, Otub2, ZNG1F, Sppl2b, Or2d3, Fam117a, Pcdhga10, Acot9,
Rps19bp1, Pabpc4, DNAH7, Cox17, Coro1a, Lgalsl, Ms4a8a, Or8a1, Plekhg3, Apom, Guca2b, Trim13, Hsh2d, Grin3b, Tmprss4, Strada, Gnat2, Atp9b, Gp9, Umodl1, Zfp786, Omd, Slc26a6, Tbc1d8b, Klc1,
Trim5, Ppy, Or10c1, Zfhx4, Dtwd2, Prdm1, Cabcoco1, Mplkip, Astl, Pcdha11, Galntl5, Hyal3, Acin1, Gpn3, Snrpc, Fhip2a, Or2l13, Txnl1, Clec5a, Eif2b1, Itgb6, Tjp3, Trim33, H1f5, Gmps,
Cradd, Hrh4, Sfpq, Tnks2, Prph2, Prmt9, Scg5, Tlk2, Lcn12, Or8d2, Arl6ip5, Has3, ACSM2B, Cimap3, Hint3, Clec4d, Or51i1, Zbed3, Svs3a, Pcdhb9, Tmem38b, Ift22, Nlrp4e, Rasl10a, TAAR8,
Mroh7, Rrp15, Ska1, Samd13, Pou2af1, SLC22A9, Trdn, Ublcp1, Pcdhga6, Tmem74, Mab21l1, Sel1l2, Rpap3, Slc9a7, Cluh, Ap1m2, Zscan2, Bmp15, Fxyd2, Pex11b, Mlxipl, B3galt1, Nop16, Tyw1, Flg2,
Xirp2, Srsf1, Hc, Nr2f2, Mrpl39, Pou3f4, Prim1, Kcnu1, Wars1, Cldn16, Ccdc97, Or1j4, Itgbl1, Hmga1, Tbc1d1, Nol12, Pdhx, Arhgap18, GOLGA8B, Grm6, Cyb5r4, Amelx, Gpr33, TRIM22, Btn2a2,
Plod2, Orm2, Ntmt2, St6galnac1, Lratd2, Ubl4a, Tnfrsf9, Hax1, Xab2, Senp7, H1f1, Lipf, Dlx1, Lars1, Irgm1, Fam185a, Atosb, Ccl8, Agap2, Cldn20, Htra1, Lrrc31, Pxmp2, Crb1, Ptpre,
Heca, Pdzd2, Tshb, Scml2, Nab2, Zfp622, Cd200r1, Cenpf, Slc27a6, Olfm3, Cnrip1, DEFB132, Eif1ax, Csmd3, Gcsam, Tmem92, Slc25a11, Uts2, KRTAP10-11, Ankrd31, St3gal3, Cabyr, Prdm5, Pitx2, Trim27,
Recql5, Oprl1, C1qb, Mmrn1, Clnk, Psmb1, Mto1, Scpep1, Eif2ak3, Rab2a, Or51b6, Hspb1, Numbl, ANXA8L1, Mbnl1, Slc9a2, Rmdn2, Aqr, Odam, Shc1, Ccdc17, Il24, Ly6l, Slc6a5, Timm29,
Cd40, OR5T3, Tmod4, CCT8L2, Efr3a, Hsd3b7, Crnn, Atoh1, Pglyrp2, Gcm1, Ubxn1, Fancb, Pnpla6, Ppfia2, Fanca, Myo1e, Nmi, Stx8, Pam16, OR4C6, Hp1bp3, Rlig1, Tex13d, Mbd1, Kcne4, Ntrk3,
Cdh19, Cyb561, Tirap, Hsd17b1, RNF113A, Or3a1, Izumo4, Pclo, Tasl, Birc7, Or5k3, Mrpl37, Alkbh8, Dpm3, Ces1g, Mob3a, Or52e2, LGALS7B, Ndufa2, Serpinb11, Pebp4, Il13ra2, Armcx4, Grm5, Tmem175,
Irak2, Ankrd37, Dio2, Fer1l6, Ccdc89, OR5K2, Onecut2, Fan1, Fbxo43, Mapre2, Rubcn, Cpeb4, Cxcl9, Myo3a, Nolc1, Mindy4b-ps, Tollip, Tes, Col4a6, Arhgef26, Kifap3, Swsap1, Tmigd1, Il22, Tmem217,
Smarca4, Gpc2, Cd96, Mrps18a, Stap2, Arhgap32, Smg9, Polr1e, CST9L, Ecm2, Pdha2, Calhm6, Cyb5rl, Asb4, Rnf213, Mlh3, St3gal5, Gja10, Rtel1, Nppc, Smim40, Pias3, Ak7, CDY2A, Insyn1,
F13b, Brd7, Cpb2, Cpb1, Dnal4, Rptor, SLCO1B1, Tomm40l, Aox1, Ankar, Rnf34, Gja1, Slamf7, Dusp9, Adck2, Gak, Vmp1, Dcbld1, SLC60A2, Pcnx4, Tmem74b, Acot6, Serpine2, Nsun5, Nrp2, Synpo,
Il1rn, Hsd11b1, Gtf2e2, Acvr1c, Samm50, Gstm1, Spg7, Mobp, Pot1a, Fkbp14, Slc6a9, Senp2, Rassf10, Rdh14, Prelid2, Sun5, Flad1, Gins3, Tnfrsf14, Ndufa12, Cs, Kazald1, Naif1, PWWP4, Crisp3,
Ralb, Mpz, Psrc1, DHRS4L2, Cdhr3, Fcmr, Pitx1, Pimreg, Gkn1, Cdc34, Lamc3, Zfp536, ZNF23, Bloc1s4, SFTPA2, Trpv1, Tbx20, Gbp6, Hnrnph1, Actr5, Tmprss7, Zkscan7, Ppt2, Terb2, Shisa2,
Fbxw2, Kars1, Ms4a18, Scap, Amt, Spop, Or6c70, Ifrd2, Or8b3, Arl2bp, Gcg, Il23a, Disp3, Shfl, Dnaaf3, Grb7, Sox15, Tpm3, Bnip1, Terf1, Fam151a, Heatr4, Ccdc8, Ldha, Mmp19,
KRTAP4-5, Golgb1, Pak4, Sult2a1, Vwc2l, Tbccd1, Nedd4l, Tgfa, Slpi, Arfgef3, Arb2a, Prr9, Rab34, Fmnl2, Umps, Med12, Bmx, Tgm4, Wdr49, Bud23, Or10g9, Tbx19, Ccdc201, C1ql4, Spire2,
Haus5, Prss2, ZNF180, OR7D4, Lancl2, Cmbl, Insc, Bbox1, Polr1a, Ppp6r2, Lect2, Btla, Itga2, Ep300, OR11L1, Soat1, Cdk2ap1, Capza1, SLC9C2, OR7A17, Spmap2l, Tagln, Gpr55, Pgm3, Or4d10,
Aldh1a1, Lrmda, Zfp37, Dnaaf6, Mrm3, Lzts1, Or2w1, Ndufa7, Nudt7, Mrpl24, Slc9a4, Shank2, H4C15, Mrgprx1, Anxa2, Sppl2a, Mbd4, OR2AJ1, Tomm22, Gpr22, Slc39a12, Ift57, Adamts6, Rap1a, SLCO1A2,
Pofut4, Grb14, Il12rb2, Mfsd12, Tbx22, Nr5a2, Tmc1, Svop, Aloxe3, Src, SLC35E2B, Or6c75, Or4c11, Chchd5, Dffa, Crocc2, Arhgef12, Topors, Snx11, Gpd1, Zkscan17, Churc1, Cldn17, OR2A1, Lsamp,
GYPE, Rsl1d1, Wdr41, Ets1, Lgi4, Erich6, Mpg, Slc29a2, Sbk3, Trim24, Ppp2r1b, Ankrd49, Abhd14b, Oas1b, TAS2R10, Sack1g, OR7G2, Vwa3a, Galnt18, Krt20, Sapcd1, Or6f1, Lysmd1, Mgst2, Ccdc160,
Fam124b, ZNF233, Slc25a44, Efcab10, Glyat, Praf2, Rab33a, Aga, CLCA4, S100a2, Adgrl4, CHURC1-FNTB, Abca12, Clec2d, SPIN2B, Slc12a3, Vpreb3, Taf9, Potefam1, Eef1akmt4, Pm20d1, Slc44a2, OR2T5, ZNF561, Cfap141,
Jag1, Clvs1, Eci2, Scn10a, Folh1, Sco2, Mtm1, Prss56, Dcp2, Usp50, Cd24a, Aim2, Vldlr, Gab2, Aven, Pkm, Emp3, Ccn4, Adra2c, Mid2, Ndufs5, Or2v1, Or51e2, Dapk1, SERPINA3,
Eef1g, Pcdhb15, Sorbs2, PRAMEF7, Bola3, Psmb6, Ogn, Macroh2a1, Plod3, Mitf, Cd320, Or2k2, Ocstamp, Fabp4, Rbm25, Pard3, Il5, Specc1l, Impa1, Hps1, Prl, Or2y1, Oser1, Zmynd19, Mefv,
Mlf1, Or5v1, Oca2, Shoc1, Tceal8, Lrrc19, Dsg1a, Lrig3, LOC112694756, Mamld1, Spats2, Cfhr1, Tex22, Gtf2h4, Tagap, Tsr3, Alkal1, Smpx, Ces5a, Pkig, Pmch, Npdc1, Ido2, Tcf7l2, Or5b3,
Slc25a21, Or10q1, Aimp2, Wdr25, Zfp276, Lmbr1, Bco2, Cep55, Kcnn3, Fam216b, Or10x1, Slc2a10, Spock2, Tektl1, Cimip4, Cd300lb, Tmem71, B4galt3, Exoc6, Ccdc196, Fgf3, Cfap95, Cdk10, ZNF446, Gucy2f,
Lad1, Myh1, Tmub1, Ndufa11, Ccnb2, Ptrh2, Polr3a, Arl8a, Clstn1, Polr2f, Csta1, Atg14, CALML5, Phaf1, Dalrd3, Afm, Vps72, Gpatch2l, Lrrc58, Rsph4a, Tex48, Zdhhc3, Trim62, Bcl2l15, Vbp1,
Rhog, Ripk3, Pax6, Exosc7, Mug2, Zscan12, Gpr87, Alpk2, Selenot, Ninj1, Mrpl36, Vgll2, Tac4, Ctxn1, Nudt16, Mmp15, Fbn1, FCGR2C, Phox2b, Ccdc195, Ift52, CYP4F2, Rnf168, Fitm1, Gcnt4,
Vwa5a, Gmnn, Cntf, Rgs8, Apold1, Adad2, Obp2b, Tmed9, C1qtnf2, Mynn, Fdx1, Them4, Tcof1, Enpp6, Lingo2, Tek, Urm1, Pole, Hsd3b1, Megf10, Klrg1, UBE2L5, Btnl9, Cops8, Agr2,
Golga7b, Sult1e1, Ctc1, Serpinb9, Tet1, Rcan1, Ndn, Dhx32, Slc4a3, Sec14l3, Mrpl3, Ccdc50, Tff3, Odaph, Rad17, Ier3, Mettl18, Brms1l, Spata6l, Marco, Saraf, Vwa8, Pglyrp1, Adam20, Percc1,
Fam177a, Mdm4, Ifna7, Atg4a, Cwc22, Spacdr, Kidins220, Or10a2, Slc6a20b, Phactr1, Dctd, Or4a47, Abca6, Lrrc10, Fam110a, Lrrc71, Robo4, Clec10a, Agmat, Serpina1f, Zfp346, Cfap20dc, Bco1, OR5P2, Ankrd34c,
Serpinf1, Ints4, Pigo, Spice1, Arcn1, Esam, KIAA0586, Angptl3, Dnajc25, Ttyh2, Eed, Adora3, S100a14, Zfp90, Acadvl, Tspan5, Eif4a3, Clec7a, Il11ra1, Kif18b, Asgr1, Npm2, Capsl, Bop1, Wnt8b,
Fhit, Or10p1, Bri3bp, Grxcr1, Pdyn, Epha2, Trim61, Tmem26, Srrm3, Or51f1, Col25a1, Hey2, Gap43, Or2h1, Phlpp2, Dtx2, Tex55, Itgb1, Nid2, Rgs11, Edn3, Slc7a13, Pabpc6, Defb36, Rcan2,
Sla2, Cfh, CCL23, Sec13, Ddx56, Zkscan8, Rngtt, Palm, Scrn2, Slc38a9, Gpam, Filip1l, TNFAIP8L2-SCNM1, Mier3, Snapc3, Or2t35, OR2AP1, OR2L8, Elp3, Ctps2, Adamts9, Tnfrsf18, UTP14C, Kng1, LOC124905743,
Prkd2, SLFN12L, Or4b1, CYP21A2, Klk1, B4galt4, Espnl, Cd63, OR2T7, Apobr, Habp4, Prss57, Cyp1a2, Rint1, Nsun3, Trhr, Asic5, Prkcq, Osbp2, Or5an1, KIAA1143, Ankfy1, Cnot3, Arhgef7, Apol7a,
Foxd3, MORC2, ZNF780A, Atp13a4, Igsf6, Kif21b, Ccr6, Or6b3, Mrps17, Or51l1, Tcea3, Socs4, Dnajb7, Chrna6, Ccdc54, Grk6, Pde2a, Dennd6a, Hoxc10, Tfrc, KIR2DL4, Or4f17, Cmya5, Mertk, Lrif1,
Mrnip, Cd300lf, Myd88, Or4c12, Bpifb1, Gabrp, Cdx4, Or5m3, Spint4, Dnajc10, Tnp2, Psma3, Rwdd2a, Or6c1, Fpr1, Ctxn3, Pstk, Atad2b, Slc51b, Apex2, Lime1, Gabrr1, Fam168a, Sulf1, Mmp16,
Brcc3, Hs3st1, Shisa3, Tyw2, Sepsecs, Cuzd1, CES2, Cep192, Mre11a, Rnf215, Tor1b, Fhl5, Tff2, Tktl1, Raet1e, Prpf8, Ifit1bl2, Rimbp2, Gstcd, Wdr55, Ndufs6, Tmem140, Phex, CKMT1B, Slc4a8,
Mgst1, Ruvbl1, Clk4, Or4d11, Or2ag2, OR5AC2, Clec3b, Cimap2, Krt2, Clec4n, Bcl2a1a, Zcchc7, Znhit3, Tas2r146-ps1, Cirop, Or8b12, Gcc1, Hopx, Pcnx1, Lipt2, Apoc2
